Organism: Homo sapiens
Source: Enrichr library Virus-Host PPI P-HIPSTer 2020
Set type: human proteins that interact, or are predicted to interact, with a virus or viral protein
Resource: http://phipster.org/

Genes (24):
APP ARHGEF4 ATM CDK2 CSNK2A1 CTNNB1 ESR1 EZR GRB2 HSPA4 SFN SRC STAT1 STAT3 TRIB3 UBC UBD VARS1 YWHAB YWHAE YWHAG YWHAH YWHAQ YWHAZ

Set: Human betaherpesvirus 6B G-protein coupled receptor fragment (gene: U12)
